# bile duct epithelium hyperplasia

Organism: Mus musculus
Source: Mouse Genome Informatics, Mammalian Phenotype annotations of single-gene genotypes

increase in the number of normal cells in normal arrangement in the bile duct epithelium, typically resulting in increased size

Genes whose perturbation gives this phenotype (2):
- Cftr (CF transmembrane conductance regulator): Cftr<tm3Hgu>/Cftr<tm3Hgu> PMID:8605891
- Pkhd1 (polycystic kidney and hepatic disease 1): Pkhd1<cyli>/Pkhd1<cyli> PMID:37584738

Identifier: MP:0014233
Synonyms: hyperplastic bile duct epithelium
Parent terms: is a abnormal bile duct epithelium morphology
